Relations of Homo sapiens YIPF4 in MSigDB transcription factor motif sets, through Pathway Commons

YIPF4 has its expression controlled by FOXO4; GFI1; MEIS1; TEF.